GO term: ubiquitin ligase complex
Species: Drosophila melanogaster
Database: Gene Ontology annotations
Description: A protein complex that includes a ubiquitin-protein ligase and enables ubiquitin protein ligase activity. The complex also contains other proteins that may confer substrate specificity on the complex.
Identifier: GO:0000151
Parent terms: is a intracellular protein-containing complex; is a transferase complex
Child terms with annotated genes: nuclear ubiquitin ligase complex (31); cytoplasmic ubiquitin ligase complex (3); cullin-RING ubiquitin ligase complex (123); HULC complex (2); GID complex (6); LUBAC complex (1)
Aspect: cellular component
Evidence codes: IBA biological aspect of ancestor; IDA direct assay; IEA electronic annotation; IPI physical interaction; ISS sequence or structural similarity; NAS non-traceable author statement

Genes annotated directly (14):
- Kpc1 (Kip1 ubiquitination-promoting complex subunit 1): part of, IPI PMID:33378371; IPI with Kpc2 PMID:33378371
- Kpc2 (Kip1 ubiquitination-promoting complex subunit 2): part of, IPI PMID:33378371; IPI with Kpc1 PMID:33378371; IBA
- lmgA (lemming A): part of, IDA PMID:22417125
- mr (morula): part of, IDA PMID:22417125
- Ndfip (Nedd4 family interacting protein): part of, IPI with Su(dx), Smurf, Nedd4 PMID:20966964
- Pex10 (Peroxin 10): part of, NAS PMID:22758915
- Pex12 (Peroxin 12): part of, NAS PMID:22758915
- Pex2 (Peroxin 2): part of, NAS PMID:22758915
- phyl (phyllopod): part of, IDA PMID:12215542
- Rchy1 (Ring finger and CHY zinc finger domain containing 1): part of, ISS
- Rnf11 (Ring finger protein 11): part of, ISS; IBA
- Sce (Sex combs extra): part of, IEA; IBA
- sina (seven in absentia): part of, IDA PMID:12215542
- Smurf (SMAD specific E3 ubiquitin protein ligase): part of, ISS

Genes annotated directly: part of, IBA (13):
- Hou (Houki)
- Ype (Yippee)
- park (parkin)
- m-cup (mann-cup)
- Fem-1 (Fem-1)
- CG6966 (uncharacterized protein)
- Ubr1 (Ubr1 ubiquitin ligase)
- CG18467 (uncharacterized protein)
- Ubr3 (Ubr3 ubiquitin ligase)
- CG33144 (uncharacterized protein)
- CG12362 (uncharacterized protein)
- ari-2 (ariadne 2)
- ari-1 (ariadne 1)

Genes annotated directly: part of, IEA (4):
Ube4A, STUB1, Prp19, Ube4B

Further genes annotated to more specific terms (141):
abo, adp, ago, APC10, APC4, APC7, bard, Bre1, Cdc16, Cdc23, Cdc27, CG10516, CG11044, CG11658, CG12084, CG12402, CG12520, CG13085, CG13088, CG13766, CG14316, CG14891, CG14937, CG15097, CG1523,
CG15237, CG15412, CG17754, CG1812, CG2247, CG30466, CG30496, CG31633, CG31687, CG31855, CG32085, CG32221, CG3226, CG33969, CG33981, CG34025, CG3457, CG42233, CG42784, CG43064, CG4911, CG5003, CG5961, CG6325, CG7148,
CG7275, CG7611, CG7707, CG8001, CG8237, CG8272, CG9003, CG9316, CG9426, CG9945, Cks30A, Cks85A, cort, corto, Cul1, Cul2, Cul3, Cul4, Cul5, Cul6, dbo, DCAF12, dgrn, dmpd, Dora,
EloB, EloC, Fbl6, Fbw5, Fbxl4, Fbxl7, FBXO11, Fbxo42, FipoQ, fsd, Fsn, fzr, fzr2, fzy, gcl, gus, ida, inc, jet, Kaz, Kdm2, Keap1, kel, klhl10, KLHL18,
l(3)73Ah, Lint-O, LUBEL, Lztr1, mahj, morgue, muskelin, ntc, ohgt, pall, Pat1, Pc, ph-d, ph-p, Ppa, Psc, RanBPM, Rca1, rdx, Roc1a, Roc1b, Roc2, Samuel, ScsbetaA, shtd,
Skp2, SkpA, SkpB, SkpC, SkpD, SkpE, SkpF, slim, slmb, Sou, SP555, Su(z)2, Taf1, Ubc6, UbcE2H, Vhl
